# GOBP_CELLULAR_RESPONSE_TO_GLUCAGON_STIMULUS

Organism: Homo sapiens
Source: MSigDB 2026.2.Hs, GO biological process

cellular response to glucagon stimulus

Members (22):
- ASS1 (argininosuccinate synthase 1)
- ADCY7 (adenylate cyclase 7)
- GCG (glucagon)
- ADCY3 (adenylate cyclase 3)
- ADCY2 (adenylate cyclase 2)
- ADCY8 (adenylate cyclase 8)
- GLP1R (glucagon like peptide 1 receptor)
- PRKACA (protein kinase cAMP-activated catalytic subunit alpha)
- CPS1 (carbamoyl-phosphate synthase 1)
- GLP2R (glucagon like peptide 2 receptor)
- ADCY6 (adenylate cyclase 6)
- GOT1 (glutamic-oxaloacetic transaminase 1)
- ADCY4 (adenylate cyclase 4)
- PRKAR2A (protein kinase cAMP-dependent type II regulatory subunit alpha)
- GCGR (glucagon receptor)
- ADCY5 (adenylate cyclase 5)
- PRKAR1A (protein kinase cAMP-dependent type I regulatory subunit alpha)
- PRKAR2B (protein kinase cAMP-dependent type II regulatory subunit beta)
- ADCY9 (adenylate cyclase 9)
- ADCY1 (adenylate cyclase 1)
- PRKAR1B (protein kinase cAMP-dependent type I regulatory subunit beta)
- GNAS (GNAS complex locus)

Exact source: GO:0071377
